Disease: fetal alcohol spectrum disorder
Species: Xenopus laevis
Database: Alliance of Genome Resources disease annotations
Description: A specific developmental disorder and physical disorder that is characterized by physical, behavioral and learning birth defects resulting from maternal ingestion of alcohol during pregnancy.
Identifier: DOID:0050696
Synonyms: FAE (fetal alcohol effects); FASD; fetal alcohol syndrome; growth retardation, facial abnormalities, and central nervous system dysfunction
Parent terms: is a specific developmental disorder; is a alcohol-induced mental disorder; is a Fetal Diseases
Child terms with annotated genes: alcohol-related birth defects (5)
Evidence codes: IEA electronic annotation

Associated genes (3):
- pomc.L (proopiomelanocortin L homeolog): implicated via orthology, IEA based on POMC (Hsa)
- pomc.S (proopiomelanocortin S homeolog): implicated via orthology, IEA based on POMC (Hsa)
- per2.L (period circadian regulator 2 L homeolog): implicated via orthology, IEA based on PER2 (Hsa)

Further genes annotated to more specific terms (5):
ank3.S, ank3.L, arhgef10.L, arhgef10.S, rps6ka1.L
